# orthokeratosis

Organism: Mus musculus
Source: Mouse Genome Informatics, Mammalian Phenotype annotations of single-gene genotypes

thickening of the stratum corneum of the epidermis (hyperkeratosis) with non-nucleated keratinocytes retained in this layer

Genes whose perturbation gives this phenotype (15):
- Foxp3 (forkhead box P3): Foxp3<sf>/Y PMID:2053595
- Lamc2 (laminin, gamma 2): Lamc2<jeb>/Lamc2<jeb> PMID:20336083
- Card14 (caspase recruitment domain family, member 14): Card14<em9Lutzy>/Card14<+> PMID:29689250
- Lbr (lamin B receptor): Lbr<ic-J>/Lbr<ic-J> PMID:12490533
- Ttc7 (tetratricopeptide repeat domain 7): Ttc7<fsn>/Ttc7<fsn>
- Lmna (lamin A): Lmna<Dhe>/Lmna<Dhe> PMID:20376364
- Dgat2 (diacylglycerol O-acyltransferase 2): Dgat2<tm1Far>/Dgat2<tm1Far> PMID:14668353
- Itgb2 (integrin beta 2): Itgb2<tm1Bay>/Itgb2<tm1Bay> PMID:8700894; Itgb2<tm1Bay>/Itgb2<tm2Bay> PMID:12819024
- Tmem79 (transmembrane protein 79): Tmem79<ma>/Tmem79<ma> PMID:24084074
- Mpzl3 (myelin protein zero-like 3): Mpzl3<tm1(KOMP)Mbp>/Mpzl3<tm1(KOMP)Mbp> PMID:24531688
- Flg (filaggrin): Flg<ft>/Flg<ft> PMID:19349982; Flg<ft>/Flg<ft> PMID:24084074
- Cst6 (cystatin E/M): Cst6<ichq>/Cst6<+> PMID:12393798
- Scd1 (stearoyl-Coenzyme A desaturase 1): Scd1<ab-2J>/Scd1<ab-2J> PMID:10854228
- Ctsl (cathepsin L): Ctsl<nkt>/Ctsl<nkt> PMID:10199917; Ctsl<nkt>/Ctsl<nkt> PMID:12163394
- Krt2 (keratin 2): Krt2<tm1a(KOMP)Wtsi>/Krt2<tm1a(KOMP)Wtsi> PMID:24751727

Identifier: MP:0009675
Synonyms: orthokeratotic hyperkeratosis
Parent terms: is a hyperkeratosis
